microRNA: rno-miR-544-3p
Species: Rattus norvegicus
Database: miRDB v6.0
Method: targets predicted by MirTarget, scored from 50 to 100; a score above 80 is most likely real

Predicted targets, score 80 to 90 (51):
Birc6 Slc22a25 Tmcc3 Hycc2 Cdkn2aip Adgrl3 Lats1 Aarsd1 Slc35g2 Slc5a3 Slitrk4 Cd47 C17h6orf62 Wdr1 Tafa4 Usp9x Slc24a2 Ppp2r3a Abcc9 Nfe2l2 Heca Ebag9 Ano1 Sec63 Dusp26
Zdhhc21 Clspn Gpbp1 Gltp Foxo1 Ms4a6bl1 Reln Cdc42ep3 Tut4 Pwwp3b Pcmtd1 Cdkl1 Spry1 Abi1 Tmem178b Rac2 Rap2c Abr Timp2 Tsc22d2 Cdc7 Dcx Ret Gtpbp4 Ddx5
Aplnr

Predicted targets, score 90 to 100 (24):
Virma, Cttnbp2nl, Vamp4, Gucy2c, Gkap1, Klf3, Slco1a4, Slc30a4, Rap1gap2, Mcee, Bmpr2, Clcf1, Wnt5a, Cacnb4, Atp11a, Ebf2, Pou3f2, Atp2a2, Amd1, Wdfy3, Tmem260, Ctdp1, Bicd1, Kif16b
